# PSMC5

Organism: Homo sapiens
Source: Harmonizome dataset Pathway Commons Protein-Protein Interactions
Set type: interacting protein
Association: protein-protein associations from low-throughput or high-throughput protein-protein interaction data
Measurement: association by data aggregation

proteasome (prosome, macropain) 26S subunit, ATPase, 5. The 26S proteasome is a multicatalytic proteinase complex with a highly ordered structure composed of 2 complexes, a 20S core and a 19S regulator. The 20S core is composed of 4 rings of 28 non-identical subunits; 2 rings are composed of 7 alpha subunits and 2 rings are composed of 7 beta subunits. The 19S regulator is composed of a base, which contains 6 ATPase subunits and 2 non-ATPase subunits, and a lid, which contains up to 10 non-ATPase subunits. Proteasomes are distributed throughout eukaryotic cells at a high concentration and cleave peptides in an ATP/ubiquitin-dependent process in a non-lysosomal pathway. An essential function of a modified proteasome, the immunoproteasome, is the processing of class I MHC peptides. This gene encodes one of the ATPase subunits, a member of the triple-A family of ATPases which have a chaperone-like activity. In addition to participation in proteasome functions, this subunit may participate in transcriptional regulation since it has been shown to interact with the thyroid hormone receptor and retinoid X receptor-alpha. Two transcript variants encoding different isoforms have been found for this gene. [provided by RefSeq, Nov 2010] (NCBI Entrez Gene Database, 5705)

Genes (1744):
AAK1, AARS1, ABCD1, ABCD3, ABCE1, ABCF1, ABCF3, ABRAXAS2, ACACA, ACAT1, ACIN1, ACLY, ACO2, ACOT8, ACOX1, ACP1, ACSM3, ACTB, ACTC1, ACTG1, ACTG2, ACTL6A, ACTN1, ACTN2, ACTN3,
ACTN4, ACTR1A, ACTR2, ACTR3, ACTR5, ACTR8, ADAMTSL4, ADK, ADNP, ADRM1, AFG2A, AFG2B, AFG3L2, AGFG1, AGK, AGPAT5, AGRN, AHCY, AHNAK, AIMP1, AIMP2, AK2, AKAP8, AKAP8L, AKR7A2,
ALAD, ALB, ALDH18A1, ALDH1L2, ALDH2, ALDH3A2, ALDOA, ALG1, ALYREF, AMER1, ANAPC1, ANAPC10, ANAPC11, ANAPC2, ANAPC4, ANAPC5, ANAPC7, ANKHD1, ANKRD17, ANLN, ANP32A, ANP32B, ANXA1, ANXA11, ANXA2,
ANXA7, AP1B1, AP1G1, AP2A1, AP2B1, AP2M1, AP2S1, AP3B1, APBB1IP, APC, APEH, API5, APOB, APOE, APRT, AQR, ARAP1, ARCN1, ARF4, ARF5, ARFGEF2, ARFIP1, ARG1, ARGLU1, ARHGAP4,
ARHGEF1, ARHGEF2, ARHGEF7, ARID1A, ARL2, ARPC4, ASAH1, ASH2L, ASNS, ASPH, ATAD1, ATAD3A, ATAD3C, ATG4C, ATG7, ATL3, ATM, ATP1A1, ATP1A2, ATP1A3, ATP1A4, ATP2A1, ATP2A2, ATP2A3, ATP2B1,
ATP2B2, ATP2B3, ATP2B4, ATP4A, ATP5F1A, ATP5F1B, ATP5F1C, ATP5ME, ATP5MF, ATP5MK, ATP5PO, ATP6V1A, ATP6V1B2, ATP6V1H, ATR, ATRX, ATXN10, ATXN2L, ATXN3, ATXN7, AURKA, AURKB, AXIN1, AZI2, BABAM1,
BABAM2, BAG2, BAG3, BAG6, BAX, BAZ1A, BCAP31, BCAS2, BCL7C, BCLAF1, BID, BLM, BLVRB, BMP2K, BOLA2, BRD2, BRD4, BRD7, BRD8, BRIX1, BSG, BTAF1, BTRC, BUB1, BUB1B,
BUB3, BYSL, BZW1, BZW2, CACYBP, CAD, CALCOCO2, CALR, CAMK1D, CAMK2A, CAMK2D, CAMK2G, CAMKK2, CAND1, CANX, CAP1, CAPG, CAPN1, CAPN2, CAPNS1, CAPRIN1, CAPZA1, CAPZB, CARD10, CARD9,
CARS1, CAT, CAVIN1, CBL, CBX3, CCAR1, CCDC85C, CCNA1, CCNA2, CCNB1, CCNE1, CCNE2, CCNT1, CCT2, CCT3, CCT4, CCT5, CCT6A, CCT7, CCT8, CD2AP, CDC16, CDC20, CDC23, CDC26,
CDC27, CDC37, CDC42EP1, CDC5L, CDC73, CDIPT, CDK1, CDK12, CDK2, CDK3, CDK9, CDKN1A, CDKN2AIP, CEPT1, CFL1, CHCHD3, CHD1L, CHD3, CHD4, CHD7, CHD8, CHEK1, CHERP, CHI3L1, CHLSN,
CHMP2A, CHMP4B, CIITA, CIRBP, CKAP4, CKAP5, CKS1B, CLASP1, CLGN, CLIC1, CLINT1, CLN6, CLP1, CLPP, CLPX, CLTA, CLTC, CNBP, CNOT1, CNOT10, CNOT11, CNOT12, CNOT3, COASY, COL8A1,
COLGALT1, COPA, COPB1, COPB2, COPE, COPG1, COPG2, COPS2, COPS3, COPS4, COPS5, COPS6, COPS7A, COPS8, CORO7, COXFA4, CPNE3, CPSF1, CPSF2, CPSF3, CPSF4, CPSF6, CPSF7, CPT1A, CREBBP,
CRKL, CSDE1, CSE1L, CSK, CSNK1A1, CSNK2A1, CSNK2B, CSTF3, CTNNA1, CTNND1, CTPS1, CTPS2, CTSD, CTSH, CTTN, CUL1, CUL3, CUL4A, CUL4B, CUL5, CWC15, CYB5R3, CYFIP1, CYFIP2, CYRIA,
CYRIB, DARS1, DAZAP1, DBN1, DCD, DCLRE1B, DCTN1, DCTN2, DDB1, DDOST, DDR1, DDX1, DDX17, DDX18, DDX19A, DDX19B, DDX20, DDX21, DDX23, DDX39A, DDX39B, DDX3X, DDX41, DDX42, DDX46,
DDX47, DDX5, DDX6, DECR1, DEPDC7, DHCR24, DHCR7, DHX15, DHX16, DHX30, DHX8, DHX9, DIAPH1, DIAPH3, DIDO1, DIMT1, DLAT, DLST, DMAP1, DNAJA1, DNAJA2, DNAJA4, DNAJB1, DNAJB11, DNAJC10,
DNAJC13, DNAJC7, DNAJC9, DNM1, DNM1L, DNM2, DNM3, DNMT1, DOCK1, DOCK2, DOCK5, DOCK8, DPF2, DPM1, DPYSL2, DRG1, DSC1, DSG1, DSP, DST, DTYMK, DYNC1H1, DYNC1I2, DYNC1LI1, DYNC1LI2,
DYNLL1, E2F1, EBNA1BP2, ECD, ECPAS, ECT2, EDC4, EEA1, EEF1A1, EEF1B2, EEF1D, EEF1E1, EEF1G, EEF2, EEFSEC, EFTUD2, EGFR, EHD1, EHD4, EHMT1, EIF2B4, EIF2D, EIF2S1, EIF2S2, EIF2S3,
EIF3A, EIF3B, EIF3C, EIF3D, EIF3E, EIF3F, EIF3G, EIF3H, EIF3I, EIF3K, EIF3L, EIF4A1, EIF4A2, EIF4A3, EIF4E, EIF4G1, EIF4G2, EIF4G3, EIF4H, EIF5B, ELAVL1, ELF2, ELMO2, ELOB, ELOC,
ELP1, EMD, ENAH, ENO1, EPB41L3, EPHA8, EPPK1, EPRS1, EPS15L1, EPS8L2, ERAL1, ERCC1, ERCC3, ERCC6L, ERGIC3, ERLIN1, ERLIN2, ERP44, ESD, ESR1, ESR2, ESRRA, ESRRG, ESYT1, ESYT2,
ETF1, ETV6, EWSR1, EXOC1, EXOC2, EXOC3, EXOC4, EXOC5, EXOC7, EXOSC10, EXOSC6, EZR, FAF1, FAF2, FAM120A, FANCD2, FANCI, FAR1, FARSB, FASN, FBL, FBXO22, FBXO25, FBXO6, FDFT1,
FEN1, FER, FERMT1, FERMT3, FHOD1, FIP1L1, FKBP4, FKBP8, FLG2, FLII, FLNA, FLNB, FLNC, FOS, FOXK1, FOXK2, FSCN1, FUBP1, FUBP3, FUS, FYTTD1, FZR1, G3BP1, G3BP2, GAK,
GALK1, GANAB, GAPDH, GARS1, GART, GATAD2A, GATAD2B, GCDH, GCN1, GEMIN4, GEMIN5, GEMIN6, GFPT1, GFPT2, GLI3, GLRX3, GLUD1, GMPS, GNA12, GNA13, GNA14, GNAI2, GNAI3, GNAL, GNAO1,
GNAS, GNAT3, GNB1L, GNB3, GNL3, GOLGA2, GOLGA7, GOLGB1, GP1BB, GPRC5A, GPS2, GRB2, GRK2, GRK3, GRWD1, GSDME, GSK3A, GSK3B, GSN, GSPT1, GSTK1, GSTP1, GTF2B, GTF2H1, GTF2I,
GTF3C1, GTF3C2, GTF3C3, GTF3C4, GTF3C5, GTF3C6, GTPBP1, GTPBP4, GULP1, GYS1, H1-1, H1-10, H1-4, H1-5, H2BC13, H3-4, H4C6, HACD3, HADHA, HADHB, HARS1, HAT1, HAUS7, HAX1, HBA2,
HBE1, HBG1, HBG2, HBS1L, HBZ, HDAC1, HDAC2, HDAC5, HDAC6, HDLBP, HEATR1, HEATR3, HEBP1, HECW1, HELLS, HIC2, HIGD1A, HIP1, HIP1R, HIRA, HK2, HLA-DRA, HLTF, HMGA1, HMGB1,
HMGB2, HNF4G, HNRNPA0, HNRNPA1, HNRNPA2B1, HNRNPA3, HNRNPAB, HNRNPC, HNRNPD, HNRNPDL, HNRNPF, HNRNPH1, HNRNPH3, HNRNPK, HNRNPL, HNRNPM, HNRNPR, HNRNPU, HNRNPUL1, HNRNPUL2, HOMER3, HP1BP3, HRNR, HSD17B10, HSD17B12,
HSD17B4, HSP90AA1, HSP90AA2P, HSP90AA4P, HSP90AB1, HSP90AB2P, HSP90AB4P, HSP90B1, HSPA12A, HSPA1B, HSPA2, HSPA4, HSPA4L, HSPA5, HSPA6, HSPA8, HSPA9, HSPB1, HSPBP1, HSPD1, HSPE1, HSPH1, HTATSF1, HTT, HUWE1,
HYOU1, IARS1, IDH1, IDH2, IDS, IFIH1, IGF2BP1, IGF2BP2, IGF2BP3, IGF2R, IGHG1, IK, IKBIP, IKBKB, IKBKE, IKBKG, ILF2, ILF3, ILK, ILKAP, IMMT, IMPDH2, INO80, INO80B, INO80C,
INO80D, INO80E, INPPL1, INSIG2, INTS1, INTS12, INTS13, INTS3, INTS6, INTS8, IPO5, IPO7, IPO8, IPO9, IQGAP1, IRS4, IST1, ITCH, ITGA4, ITGA5, ITGB1, ITGB2, ITGB4, ITPK1, ITSN2,
JUP, KANSL1, KARS1, KCMF1, KCTD12, KDELR2, KDM1A, KHDRBS1, KHSRP, KIDINS220, KIF11, KIF21A, KIF27, KIF2C, KIF4A, KIF5A, KIF5B, KIF5C, KIFBP, KLB, KLC1, KLHL12, KMT2D, KNL1, KPNA1,
KPNA2, KPNB1, KRT1, KRT10, KRT13, KRT14, KRT15, KRT16, KRT17, KRT18, KRT19, KRT2, KRT4, KRT5, KRT6A, KRT6B, KRT7, KRT73, KRT77, KRT78, KRT8, KRT80, KRT9, KTI12, KTN1,
LAGE3, LAMB2, LANCL1, LARP1, LARP4B, LARS1, LAS1L, LCP1, LDHA, LDHB, LDLRAP1, LENG9, LETM1, LGALS1, LGALS3BP, LIMA1, LIMS1, LMAN2, LMNA, LMNB1, LMO7, LONP1, LPCAT1, LPCAT2, LRPPRC,
LRRC1, LRRC40, LRRC47, LRRC59, LRRC8C, LRWD1, LSM3, LUC7L2, LYPLA1, LYPLA2, LYPLAL1, LYZ, LZTR1, M6PR, MACF1, MACROD1, MACROH2A1, MAD1L1, MAD2L1, MAGED1, MAGED2, MAGEE2, MAIP1, MAP1B, MAP2,
MAP2K2, MAP2K3, MAP2K4, MAP2K7, MAP3K11, MAP3K5, MAP4, MAP7, MAPK1, MAPK14, MAPK8, MAPRE1, MARK1, MARK2, MARK3, MARK4, MARS1, MAT2A, MATR3, MAX, MBD3, MBNL1, MCM2, MCM3, MCM4,
MCM5, MCM6, MCM7, MCRS1, MDH2, MDM2, MDM4, MDN1, MED12, MED12L, MED16, MED4, MELK, MEMO1, MET, METTL13, MGME1, MICOS13, MIF, MLEC, MLF2, MLH1, MLKL, MOGS, MORF4L1,
MORF4L2, MPP2, MRE11, MRPL19, MRPL43, MRPS23, MRTO4, MSH2, MSH6, MSN, MTA1, MTA2, MTA3, MTHFD1, MTHFD2, MTREX, MVP, MYBBP1A, MYC, MYH10, MYH9, MYL4, MYL6, MYO15B, MYO18A,
MYO18B, MYO1E, MYO1F, NAA15, NAA38, NACA, NACC1, NAP1L1, NAPA, NAT10, NBN, NCAPD2, NCAPG, NCAPH, NCKAP1L, NCOA3, NCOR1, NCOR2, NCSTN, NDC80, NDUFA2, NDUFA8, NDUFS1, NDUFS3, NEDD8,
NEK9, NELFB, NELFCD, NF1, NFIC, NFKB1, NFKB2, NFRKB, NIBAN1, NIBAN2, NIP7, NIPBL, NLRC4, NOLC1, NOMO1, NONO, NOP2, NOP56, NOS2, NPM1, NQO1, NQO2, NR1H3, NR1I2, NR1I3,
NR2C2, NR2F2, NR2F6, NR3C2, NR4A1, NRDC, NRG1, NSF, NSUN2, NSUN5, NTPCR, NUAK1, NUCLEOLIN, NUDC, NUDT21, NUF2, NUMA1, NUMB, NUP107, NUP153, NUP155, NUP205, NUP210, NUP214, NUP37,
NUP93, OAZ1, OAZ2, OAZ3, OGDH, OGDHL, OLA1, OPLAH, ORC2, ORC3, OSBPL8, OSGEP, OTULINL, OXSR1, PAAF1, PABPC1, PABPC3, PABPC4, PABPN1, PAFAH1B3, PAICS, PAK1, PAK4, PAN2, PARP1,
PARP4, PARVA, PARVB, PAXIP1, PBRM1, PCBP1, PCBP2, PCF11, PCK1, PCM1, PCMT1, PCNT, PDC, PDCD10, PDCD6, PDCD6IP, PDCL, PDHA1, PDHB, PDIA4, PDIA6, PDLIM7, PDPK1, PELO, PELP1,
PES1, PFDN2, PFKL, PFKM, PFKP, PFN1, PGAM5, PGRMC1, PHB1, PHB2, PHF5A, PHGDH, PI4KA, PICALM, PIGK, PIK3R2, PIK3R4, PIM1, PIN1, PKM, PKN1, PKN2, PKP3, PLAA, PLEC,
PLEKHO1, PLIN3, PLK1, PLOD1, PLRG1, PLS1, PLS3, PMVK, PNN, PNP, POGZ, POLD1, POLDIP2, POLE, POLR1A, POLR1C, POLR2A, POLR2E, POLR2H, POLR3D, POLR3E, PPA1, PPA2, PPARD, PPFIA1,
PPIA, PPID, PPIH, PPIL1, PPL, PPM1D, PPP1CA, PPP1CB, PPP1CC, PPP2CA, PPP2CB, PPP2R1A, PPP2R1B, PPP2R2A, PPP2R5A, PPP2R5B, PPP2R5C, PPP2R5D, PPP2R5E, PPP6C, PPP6R3, PPT1, PRCC, PRDX1, PRDX2,
PRDX3, PRDX6, PRICKLE1, PRKAA1, PRKAA2, PRKAB1, PRKAB2, PRKACA, PRKACB, PRKAG1, PRKAG2, PRKCA, PRKCD, PRKCSH, PRKDC, PRKN, PRMT1, PRMT5, PRP4K, PRPF19, PRPF3, PRPF4, PRPF40A, PRPF6, PRPF8,
PRR4, PRRC2C, PSMA1, PSMA2, PSMA3, PSMA4, PSMA5, PSMA6, PSMA7, PSMA8, PSMB1, PSMB2, PSMB3, PSMB4, PSMB5, PSMB6, PSMB7, PSMB8, PSMB9, PSMC1, PSMC2, PSMC3, PSMC4, PSMC6, PSMD1,
PSMD10, PSMD11, PSMD12, PSMD13, PSMD14, PSMD2, PSMD3, PSMD4, PSMD5, PSMD6, PSMD7, PSMD8, PSMD9, PSME1, PSME2, PSME3, PSME4, PSTPIP2, PTBP1, PTBP2, PTBP3, PTGES3, PTGS2, PTK2B, PTPN11,
PTPN2, PTPN23, PUF60, PUM1, PUM2, PURA, PWP1, PYCR1, QARS, QKI, RAB10, RAB1A, RAB1B, RAB35, RAB5C, RAB7A, RAC2, RACGAP1, RACK1, RAD18, RAD21, RAD23A, RAD23B, RAD50, RAE1,
RALY, RAN, RANBP1, RANBP2, RANGAP1, RAP1B, RARA, RARB, RARG, RARS1, RAVER1, RBBP4, RBBP5, RBBP7, RBM10, RBM14, RBM15, RBM17, RBM3, RBM39, RBM4, RBM45, RBM7, RBMX, RBX1,
RCC2, RCN2, RCOR1, REL, RELA, RFC2, RFC3, RFC4, RFC5, RFX1, RFX5, RGPD6, RHBDD2, RIF1, RING1, RIOK1, RNF130, RNF146, RNF17, RNF185, RNF2, RNF20, RNF32-DT, RNH1, RNPEP,
ROCK2, RORA, RORB, RORC, RPA1, RPL10, RPL10A, RPL11, RPL12, RPL13, RPL13A, RPL14, RPL15, RPL17, RPL18, RPL18A, RPL19, RPL21, RPL22, RPL23, RPL23A, RPL24, RPL26, RPL27, RPL27A,
RPL28, RPL29, RPL3, RPL30, RPL31, RPL32, RPL35, RPL35A, RPL36, RPL37A, RPL38, RPL4, RPL5, RPL6, RPL7, RPL7A, RPL8, RPLP0, RPLP1, RPN1, RPN2, RPS10, RPS11, RPS12, RPS13,
RPS14, RPS15A, RPS16, RPS18, RPS19, RPS2, RPS20, RPS21, RPS23, RPS24, RPS25, RPS26, RPS27, RPS27A, RPS28, RPS29, RPS3, RPS3A, RPS4X, RPS5, RPS6, RPS6KA1, RPS6KA2, RPS6KA3, RPS6KA4,
RPS6KA6, RPS6KB2, RPS7, RPS8, RPS9, RPSA, RRBP1, RRM1, RSL1D1, RTCB, RUVBL1, RUVBL2, RXRA, RXRB, S100A11, S100A7, S100A8, S100A9, SACK1H, SAR1B, SART1, SART3, SCAF8, SCAMP3, SCAP,
SCCPDH, SCFD2, SCO2, SCRIB, SCYL1, SCYL2, SDCBP, SDF2L1, SDF4, SDHA, SDHB, SEC22B, SEC23A, SEC23B, SEC24C, SEC31A, SEC31B, SEC61A1, SEC61B, SEC63, SEH1L, SEM1, SENP3, SEPTIN7, SEPTIN9,
SERBP1, SERPINB12, SERPINB8, SERPINH1, SETX, SF1, SF3A1, SF3A2, SF3A3, SF3B1, SF3B2, SF3B3, SF3B4, SFI1, SFPQ, SFXN3, SGPL1, SH3BP1, SHC1, SHOC2, SHROOM3, SIAH1, SIK2, SIK3, SIN3A,
SIRT7, SKP1, SKP2, SLC16A1, SLC1A5, SLC25A1, SLC25A10, SLC25A11, SLC25A12, SLC25A13, SLC25A19, SLC25A21, SLC25A22, SLC25A24, SLC25A3, SLC25A33, SLC25A4, SLC25A5, SLC25A6, SLC2A1, SLC39A7, SLC3A2, SLC7A5, SLIRP, SMARCA2,
SMARCA4, SMARCA5, SMARCAD1, SMARCB1, SMARCC1, SMARCC2, SMARCD1, SMARCE1, SMC1A, SMC2, SMC3, SMC4, SMCHD1, SMN2, SMURF1, SMURF2, SNAPC4, SND1, SNRNP200, SNRNP40, SNRNP70, SNRPA, SNRPA1, SNRPB2, SNRPD1,
SNRPD2, SNRPD3, SNRPE, SNRPF, SNU13, SNUPN, SNW1, SNX12, SNX2, SNX3, SP1, SPEN, SPR, SPTAN1, SPTBN1, SPTLC1, SQOR, SQSTM1, SREK1, SRI, SRM, SRP14, SRP19, SRP54, SRP68,
SRP72, SRP9, SRPK1, SRPRA, SRPRB, SRRM1, SRRM2, SRSF1, SRSF11, SRSF2, SRSF3, SRSF4, SRSF5, SRSF6, SRSF7, SRSF9, SSR1, SSR3, SSR4, SSRP1, SSUH2, ST18, STAB1, STAG1, STAG2,
STAT1, STAT2, STAT3, STAT5B, STAU1, STIP1, STK10, STK24, STK3, STK33, STK4, STMN1, STOM, STON2, STRAP, STT3A, STUB1, STXBP2, SUB1, SUFU, SUGT1, SUMO1, SUMO2, SUMO3, SUMO4,
SUN2, SUPT16H, SUPV3L1, SURF4, SYK, SYMPK, SYNCRIP, TAF1, TAF10, TAF12, TAF15, TAF5L, TAF9, TAGLN2, TANC2, TANK, TAOK1, TARDBP, TARS1, TARS2, TBC1D15, TBK1, TBKBP1, TBL1XR1, TCERG1,
TCP1, TECR, TEKT4, TFAM, TFG, TFPT, TFRC, TGM3, THAP1, THAP11, THOC1, THOC2, THRAP3, THRB, TIA1, TIAL1, TIMM13, TIMM23, TIMM50, TIMMDC1, TLN1, TLN2, TMED10, TMED2, TMED9,
TMEM33, TMOD3, TMPO, TNFAIP2, TNIK, TNK1, TNK2, TNKS, TNKS2, TNNI3, TNNT1, TNPO1, TNPO2, TOMM22, TOMM34, TOMM70, TOP1, TOP2A, TOX4, TP53, TP53BP1, TPP1, TPR, TPX2, TRAF6,
TRAFD1, TRAP1, TRIM21, TRIM28, TRIM5, TRIP11, TRIP12, TRIP13, TRMT1L, TRRAP, TRUB1, TSG101, TTC9C, TTK, TTLL12, TTN, TUBA1A, TUBA1B, TUBA1C, TUBA3E, TUBA4A, TUBAL3, TUBB, TUBB1, TUBB2B,
TUBB3, TUBB4A, TUBB4B, TUBB6, TUBB8, TUBG1, TUBGCP2, TUBGCP3, TUBGCP4, TUFM, TWF1, TXN, TXNL1, TYMS, U2AF1, U2AF2, U2SURP, UBA1, UBA5, UBA52, UBA7, UBAP2L, UBB, UBC, UBD,
UBE2C, UBE2D1, UBE2E1, UBE2M, UBE2N, UBE2Q1, UBE2S, UBE3C, UBL4A, UBL5, UBN1, UBR4, UCHL5, UCK2, ULK3, UMPS, UNC45A, UPF1, UPF2, UQCRC2, USO1, USP10, USP11, USP14, USP15,
USP24, USP39, USP4, USP48, USP49, USP7, USP9Y, UTP18, UTRN, VAMP8, VARS1, VASP, VCAM1, VCL, VCP, VDAC1, VDAC2, VDR, VIM, VPS33A, VPS33B, VPS35, VPS36, VPS51, VRK1,
VTA1, WAPL, WASHC5, WDR18, WDR33, WDR36, WDR5, WDR6, WDR77, WIZ, WRNIP1, XPO1, XPO4, XPO5, XPO6, XPO7, XPOT, XRCC4, XRCC5, XRCC6, XRN2, YARS1, YBEY, YBX1, YBX3,
YEATS4, YES1, YLPM1, YTHDC2, YTHDF2, YWHAB, YWHAE, YWHAG, YWHAQ, YWHAZ, YY1, ZBTB7C, ZC3HC1, ZCCHC8, ZMPSTE24, ZNF326, ZNF638, ZWILCH, ZYX

Link: http://www.ncbi.nlm.nih.gov/gene/5705
